Osteopetroses
Homo sapiens, Enrichr library Rare Diseases GeneRIF ARCHS4 Predictions

Set type: genes associated with a disease
Resource: https://www.ncbi.nlm.nih.gov/gene/about-generif

Genes (200):
ABCD1, ACP2, ACP5, AMDHD2, AMPD3, ANAPC2, ANXA11, AP1B1, AP5B1, AP5Z1, APH1A, APOBR, ARAP1, ARHGAP31, ARHGEF11, ARHGEF2, BCL3, C1QA, C1QC, C3AR1, C5AR1, CAPG, CAPZB, CCR1, CCR5,
CCRL2, CD14, CD163, CD4, CD68, CEBPB, CH507-9B2.1, CHMP4B, CLCN7, CMKLR1, CREG1, CSF1R, CTDSP1, CTSA, CTSB, CTSD, CTSH, CTSL, CTSZ, CXCL16, CYBA, CYBB, CYP27A1, DNM2, DPP7,
EFHD2, EHBP1L1, EHD1, ELF4, ELL, EMILIN2, ENG, FBRS, FCER1G, FCGRT, FERMT3, FPR3, FTH1, FTL, FURIN, GAA, GAK, GM2A, GNAI2, GNB2, GNS, GPR84, GRAMD1A, GRINA, GRN,
HCK, HEXB, HK3, HMOX1, ICAM1, IER3, IFI30, IFNGR2, IRF5, ISY1-RAB43, ITGAX, LAMP1, LAPTM5, LGALS9, LGMN, LHFPL2, LILRB2, LILRB4, LITAF, LRP10, MAN2B1, MAP2K3, MAP3K11, MAPKAPK2, METRNL,
MGAT1, MINK1, MMP19, MMP9, MOB3C, MOGS, MSC, MVP, MYO9B, NAGLU, NCF2, NFKB2, NFKBIE, NINJ1, NPL, NR1H3, NUCB1, OGFR, OSCAR, PACSIN2, PARP10, PFKFB3, PI4K2A, PIK3AP1, PIK3R5,
PILRA, PIM3, PLA2G7, PLAUR, PLEKHM2, PLEKHO1, PLEKHO2, PNPLA6, PPARD, PPP1R12C, PPP1R18, PRKCD, PSAP, RAB20, RAB35, RAB5C, RAB7B, RAPGEF1, RELB, RNF19B, RPS6KA1, RXRA, SBNO2, SDF4, SEPTIN9,
SH3BP1, SIGLEC1, SIGLEC9, SIRPA, SLAMF8, SLC15A3, SLC16A3, SLC43A2, SLC49A3, SPHK1, SPI1, SQOR, SRC, STAB1, STAT6, STK40, STX11, STXBP2, TCIRG1, TFE3, TGFB1, TICAM1, TLN1, TLR2, TMBIM1,
TMEM127, TMEM259, TNFAIP2, TNFRSF14, TNFRSF1B, TNIP1, TNS3, TOM1, TPCN1, TPP1, TREM2, TRIM25, TSPAN4, TYMP, TYROBP, UNC93B1, USF2, VASP, WDR1, WDR81, ZC3H12A, ZDHHC5, ZNF710, ZNF865, ZYX
